rod photoreceptor disc membrane
Gallus gallus, Gene Ontology annotations

Stack of disc membranes located inside a rod photoreceptor outer segment, and containing densely packed molecules of rhodopsin photoreceptor proteins that traverse the lipid bilayer. It is thought that rod disc membranes arise as evaginations of the ciliary membrane near the base of the outer segment, which then become completely separated from the ciliary membrane, during the development of the rod outer segment.

Identifier: GO:0120202
Parent terms: is a cytoplasmic vesicle membrane; is a photoreceptor disc membrane
Aspect: cellular component
Evidence codes: IEA electronic annotation

Genes annotated directly (1):
- RHO (rhodopsin): is active in, IEA
